Organism: Danio rerio
Source: Gene Ontology annotations
Aspect: biological process
Evidence codes: IMP mutant phenotype

Genes annotated directly (1):
- vegfaa (vascular endothelial growth factor Aa): acts upstream of or within, IMP PMID:19815777

GO term: regulation of angioblast cell migration involved in selective angioblast sprouting
Any process that modulates the frequency, rate or extent of angioblast cell migration involved in selective angioblast sprouting.
Identifier: GO:0035477
Parent terms: is a regulation of anatomical structure morphogenesis; is a regulation of cell migration; is a regulation of vasculature development
Regulates: regulates angioblast cell migration involved in selective angioblast sprouting
